Organism: Homo sapiens
Source: GTRD 20.06
Method: at least one ChIP-seq meta-cluster of the factor in the promoter, -1000 to +100 bp from the transcription start site

Bound genes (87):
UBE2Z, OXNAD1, MAPK8IP2, RALBP1, FAM3A, KCNH6, CYP19A1, ENSG00000264538, RNA5SP60, CCDC34, STX16-NPEPL1, MIR7-3HG, B4GAT1-DT, CIRBP, SEMA4B, SPATA1, KLF6, NPIPA9, MIR6770-1, ENSG00000276548, TTLL5, MRPL33, ENSG00000213204, ABCA7, PMF1-BGLAP,
MSTO1, BSCL2, SNORD13, RAD23B, PKD1P3, PLCXD1, NRAS, PABPC4, ARSB, AC137630.3, TCAF1, IMPDH2, EFNA1, AC245884.10, ENSG00000250016, TRIM73, DDIT4-AS1, TMEM191B, OLFML3, AGO2, AC245014.1, CLASP1, MIR7-3, EIF2AK4, SNORD118,
ZC3H10, DAGLB, BARHL1, ENSG00000280303, CYP21A1P, APOA2, HTR5A, CCDC92B, IMPA1, ENSG00000263934, SLC50A1, MIB2, POLB, ACIN1, ENSG00000233396, STX16, LOC124904154, SCRT1, LHFPL4, AC068724.1, DPH3, ESYT1, B4GAT1, MEIS2, PMF1,
CD68, CCNDBP1, TARDBP, SCAMP3, TTI2, MAPK11, AC115618.2, CNOT6, AP005432.2, EXOSC6, CFAP53, GLRA1

Factor: PAF1 (PAF1 component of Paf1/RNA polymerase II complex)
